# liver parenchyma

Organism: Mus musculus
Source: Alliance of Genome Resources curated wild-type expression
Aspect: anatomical structure

Genes expressed here (55):
- Adam11 (a disintegrin and metallopeptidase domain 11): (TS28, RNA in situ) PMID:12088751
- Adcy3 (adenylate cyclase 3): (TS23, immunohistochemistry) PMID:28122017; (TS25, immunohistochemistry) PMID:28122017; 1 more
- Adgre1 (adhesion G protein-coupled receptor E1): (TS19, immunohistochemistry) PMID:9560474
- Alb (albumin): (TS26, immunohistochemistry) PMID:32886109
- Ambp (alpha 1 microglobulin/bikunin precursor): (TS21, immunohistochemistry) PMID:12204273; (TS19, RNA in situ) PMID:12204273
- Angpt1 (angiopoietin 1): (TS20, RNA in situ) PMID:9204896
- Ankrd17 (ankyrin repeat domain 17): (TS19, knock-in reporter) PMID:11165478
- Anks6 (ankyrin repeat and sterile alpha motif domain containing 6): (TS26, RNA in situ) PMID:32886109; (TS27, RNA in situ) PMID:32886109
- Bcar1 (breast cancer anti-estrogen resistance 1): (TS19, immunohistochemistry) PMID:20623582
- Cadm1 (cell adhesion molecule 1): (TS24, immunohistochemistry) PMID:17326163
- Ccl11 (C-C motif chemokine ligand 11): (TS20, immunohistochemistry) PMID:9365121
- Ccn2 (cellular communication network factor 2): (TS22, immunohistochemistry) PMID:10595311
- Cd2ap (CD2-associated protein): (TS19, immunohistochemistry) PMID:18177421; (TS23, immunohistochemistry) PMID:18177421; 2 more
- Cd34 (CD34 antigen): (TS19, immunohistochemistry) PMID:26206421
- Cdh1 (cadherin 1): (TS28, immunohistochemistry) PMID:3884348; (TS28, immunohistochemistry) PMID:6370707
- Dmd (dystrophin, muscular dystrophy): (TS28, knock-in reporter) PMID:9626497
- Epas1 (endothelial PAS domain protein 1): (TS23, RNA in situ) PMID:9178256
- Eppk1 (epiplakin 1): (TS28, immunohistochemistry) PMID:21216305; (TS25, immunohistochemistry) PMID:21216305; 1 more
- Flt1 (FMS-like tyrosine kinase 1): (TS24, immunohistochemistry) PMID:41015105
- Fn1 (fibronectin 1): (TS20, immunohistochemistry) PMID:8937746
- Frs2 (fibroblast growth factor receptor substrate 2): (TS19, RNA in situ) PMID:15094036
- Hgd (homogentisate 1, 2-dioxygenase): (TS28, knock-in reporter) PMID:31600782
- Hhex (hematopoietically expressed homeobox): (TS28, immunohistochemistry) PMID:17580084; (TS26, immunohistochemistry) PMID:17580084
- Hmox1 (heme oxygenase 1): (TS26, immunohistochemistry) PMID:37480265; (TS20, immunohistochemistry) PMID:37480265
- Hmox2 (heme oxygenase 2): (TS20, immunohistochemistry) PMID:37480265; (TS26, immunohistochemistry) PMID:37480265
- Hspg2 (perlecan (heparan sulfate proteoglycan 2)): (TS28, immunohistochemistry) PMID:9337134
- Igf2r (insulin-like growth factor 2 receptor): (TS25, RNA in situ) PMID:1319896
- Ism1 (isthmin 1, angiogenesis inhibitor): (TS28, immunohistochemistry) PMID:24675886
- Jarid2 (jumonji and AT-rich interaction domain containing 2): (TS26, knock-in reporter) PMID:12915229; (TS28, knock-in reporter) PMID:12915229; 1 more
- Kit (Kit proto-oncogene receptor tyrosine kinase): (TS20, RNA in situ) PMID:1699718
- Lgals9 (lectin, galactose binding, soluble 9): (TS28, immunohistochemistry) PMID:9153289; (TS28, RNA in situ) PMID:9153289
- Limk2 (LIM domain kinase 2): (TS28, immunohistochemistry) PMID:16399995
- Lrp10 (low-density lipoprotein receptor-related protein 10): (TS28, RNA in situ) PMID:11123907
- Lsr (lipolysis stimulated lipoprotein receptor): (TS28, immunohistochemistry) PMID:15265030
- Ltbp3 (latent transforming growth factor beta binding protein 3): (TS24, RNA in situ) PMID:7730318; (TS21, RNA in situ) PMID:7730318
- M6pr (mannose-6-phosphate receptor, cation dependent): (TS23, RNA in situ) PMID:1319896; (TS25, RNA in situ) PMID:1319896
- Mfge8 (milk fat globule EGF and factor V/VIII domain containing): (TS19, immunohistochemistry) PMID:26206421
- Mmp9 (matrix metallopeptidase 9): (TS23, RNA in situ) PMID:8563023
- Mrc1 (mannose receptor, C type 1): (TS21, immunohistochemistry) PMID:9560474; (TS27, immunohistochemistry) PMID:9560474; 1 more
- Mst1 (macrophage stimulating 1 (hepatocyte growth factor-like)): (TS28, RNA in situ) PMID:8340069
- Neurl1a (neuralized E3 ubiquitin protein ligase 1A): (TS21, RNA in situ) PMID:11997106
- Nrn1 (neuritin 1): (TS28, immunohistochemistry) PMID:16081067
- Onecut1 (one cut domain, family member 1): (TS23, immunohistochemistry) PMID:11934848
- Ostf1 (osteoclast stimulating factor 1): (TS23, knock-in reporter) PMID:28936620
- Pbx1 (pre B cell leukemia homeobox 1): (TS22, immunohistochemistry) PMID:11468159
- Pcdh1 (protocadherin 1): (TS28, RNA in situ) PMID:18729229
- Pgk1 (phosphoglycerate kinase 1): (TS23, RNA in situ) PMID:18228199
- Ptpn23 (protein tyrosine phosphatase, non-receptor type 23): (TS28, knock-in reporter) PMID:19378249; (TS24, knock-in reporter) PMID:19378249
- Rxra (retinoid X receptor alpha): (TS21, immunohistochemistry) PMID:18028902; (TS20, immunohistochemistry) PMID:18028902
- Slc17a5 (solute carrier family 17 (anion/sugar transporter), member 5): (TS28, immunohistochemistry) PMID:16023578
- Tgfb1 (transforming growth factor, beta 1): (TS19, RNA in situ) PMID:2375595
- Tgfb3 (transforming growth factor, beta 3): (TS21, immunohistochemistry) PMID:1955457
- Tnmd (tenomodulin): (TS25, RNA in situ) PMID:11357195
- Vasn (vasorin): (TS20, knock-in reporter) PMID:22426063
- Vcam1 (vascular cell adhesion molecule 1): (TS20, immunohistochemistry) PMID:16836587; (TS24, immunohistochemistry) PMID:16836587; 2 more

Further genes annotated to more specific terms (29):
Nid2, Rbp1, Clec4f, Nid1, Hmgb1, Tcf19, Igdcc4, Lyz2, Des, Dpp4, Aqp8, Ly76, Plod3, Lmbr1l, Lyve1, Lipa, Prkcz, Itga9, Stab2, Nfil3, Sco1, Cxcl12, Angpt2, Svep1, Gata4,
Adh1, Aff1, Srf, Foxf1

Identifier: EMAPA:17203
Parent terms: part of liver
Child terms with annotated genes: liver sinusoid (35); liver lobule (41)
